Organism: Homo sapiens
Source: Alliance of Genome Resources disease annotations
Evidence codes: IAGP association of genotype and phenotype

Associated genes (1):
- BOLA3 (bolA family member 3): implicated, IAGP

Disease: multiple mitochondrial dysfunctions syndrome 2
A multiple mitochondrial dysfunctions syndrome that is characterized by increased serum glycine and lactate, developmental regression in infancy, an encephalopathic disease course with seizures, spasticity, loss of head control, and abnormal movement, and has material basis in autosomal recessive inheritance of homozygous mutation in the bolA family member 3 gene on chromosome 2p13.
Identifier: DOID:0080134
Synonyms: BOLA3 deficiency; MMDS2; multiple mitochondrial dysfunctions syndrome 2 with hyperglycinemia
Parent terms: is a autosomal recessive disease; is a multiple mitochondrial dysfunctions syndrome; is a glycine encephalopathy
